Organism: Homo sapiens
Source: Harmonizome dataset HMDB Metabolites of Enzymes
Set type: metabolite
Association: protein-metabolite associations by manual literature curation
Measurement: association by literature curation

Genes (34):
APOA1 CETP LIPG PNLIPRP1 CD36 PNPLA3 CPT2 LPL LIPA P4HB PNPLA4 PNLIPRP2 LIPF CPT1B MTTP APOB SLC27A1 CEL MOGAT2 MGLL DGAT2 APOE MOGAT3 DGAT1 LIPE
PLB1 CES1 PNLIP APOA5 APOC3 MOGAT1 CPT1A LIPC APOA4

Gene set: TG(15:0/18:4(6Z,9Z,12Z,15Z)/20:3(5Z,8Z,11Z))
Link: http://www.hmdb.ca/metabolites/HMDB43667
